Organism: Homo sapiens
Source: Enrichr library Virus-Host PPI P-HIPSTer 2020
Set type: human proteins that interact, or are predicted to interact, with a virus or viral protein
Resource: http://phipster.org/

Genes (18):
- APP (amyloid beta precursor protein)
- ATM (ATM serine/threonine kinase)
- ATP5F1A (ATP synthase F1 subunit alpha)
- ATP6V1B2 (ATPase H+ transporting V1 subunit B2)
- BRCA1 (BRCA1 DNA repair associated)
- CLPB (ClpB family mitochondrial disaggregase)
- GRB2 (growth factor receptor bound protein 2)
- MCM7 (minichromosome maintenance complex component 7)
- PCNA (proliferating cell nuclear antigen)
- PSMC1 (proteasome 26S subunit, ATPase 1)
- PSMC4 (proteasome 26S subunit, ATPase 4)
- SRC (SRC proto-oncogene, non-receptor tyrosine kinase)
- STAT1 (signal transducer and activator of transcription 1)
- STAT3 (signal transducer and activator of transcription 3)
- TERF1 (telomeric repeat binding factor 1)
- TERF2 (telomeric repeat binding factor 2)
- TK1 (thymidine kinase 1)
- VCP (valosin containing protein)

Gene set: Coxsackievirus A6 2C protein
